Gene list: TASK1
Species: Homo sapiens
Database: Enrichr library DepMap CRISPR GeneDependency CellLines 2023
Set type: genes whose CRISPR knockout reduces the fitness of a cancer cell line
Resource: https://depmap.org/

Genes (400):
SLC38A2 CHD8 C16orf86 COX11 FLI1 H3C11 MBTD1 SNRPA SPPL2C ASB16 UBE2S OR1E2 B4GAT1 C9orf78 PC LAGE3 HNRNPD BTAF1 CCDC9 BRD2 TWNK PACS1 DDX19A UCN CFAP92
IMMT TRUB2 TUBG2 LMNA BCL2L2 SYT12 SLC25A26 VOPP1 LSM14A ZNF658 SAP130 MRPL17 MRPL23 DRAP1 HEMK2 ZC3H13 XRCC2 PAGR1 MRPS35 KEAP1 SEPSECS POLR2M ATIC PPL COA5
C2CD4A ZNHIT1 ZFC3H1 SETDB1 IPPK MLX MIPEP MRPL54 FERMT2 HSF1 SMIM3 TXNRD1 MYBL2 RNASEH2A OVGP1 NPB CDC42SE1 TEDC1 LRRC37A3 UBE2V1 CASC3 ZFP36L2 CXCL3 SIGLEC11 C18ORF21
GIGYF1 QRSL1 AQP7 HEXIM1 MED10 SNX32 ISCA1 HSP90AA1 SCAND1 UBE2J2 ATMIN TSPYL5 DNAJA1 MRPL46 TSEN34 ELOA FUCA1 CTAGE9 LENG8 INSR RABL2A SKAP1 HSD17B10 NOA1 HNRNPA2B1
MRPL28 RPL41 HOXD13 MRPL18 EARS2 ICE2 CNPY2 RPRD2 PRCC XRCC1 DICER1 ARTN MRPS26 CXXC1 ACTR5 REV1 LST1 PNKP ECHDC2 H3C4 NR2C2AP FIS1 MUS81 CAD LAMTOR4
GABARAP MARCHF5 ATP1B3 CHKA RPUSD4 COXFA4 MT2A PTMS FPGS ANKRD49 PBX2 CIT HUS1 PRKRIP1 COX6B1 PSTK OR6C6 WDR48 ERAL1 LENG1 VTI1B ADSS2 MRPS28 SNRNP48 SELENOH
DPY19L2 FLOT1 CARM1 RMI2 RABAC1 TCERG1 OST4 TSFM DCP2 NSMCE1 NDUFB4 RAB13 BAD POLR3D TMX2 HDGFL2 EEFSEC RTTN TADA2A REV3L DHX40 MZT2A MRPS2 MRPL51 CADM4
RBM10 CXCL2 PRRC2A PRUNE1 STAG1 FAAP24 FBXO11 BRAT1 ZNF622 TSC22D2 BLTP2 RHOA SPAG5 METTL17 METTL23 IRS2 MICOS10 P3H4 TRIR GLRX5 CITED4 GNG5 VMAC SLC35D2 POLG2
SINHCAF ATP5MG DPH1 TOX4 EDC4 STRIP1 BARD1 KATNB1 NAMPT TACC3 AHCYL1 TDG EIF2AK4 MYG1 CITED2 RARS2 ENO1 RASGRP2 FARS2 THAP3 GSTM3 NUP58 LGALS7B CCDC85B GART
GOLGA6B UBE4B EPOP KRTAP4-3 GOLGA8N ALDH18A1 EME1 MRPL50 STAMBP EMC1 RNASEH2C RBM15 TFPT FOXL2 ZFR FANCM RCC1L TRNAU1AP DNLZ RMND5A ALX3 PDCD5 CERS2 CYP27B1 AMFR
TMEM134 BRCA2 CBLL1 PHF23 USP14 PRPF39 INHBE OR7G2 CHTOP KIFBP SCAF4 NPEPPS BRMS1 NSMCE4A METTL15 SMPD4 ASNS KDM8 DROSHA GOT2 SLC25A28 TROAP RPRD1B PPA2 MBTPS2
CHTF8 CNIH4 MRPL3 PGAP3 RELA RPE65 SLC25A5 ZNF236 PDZK1 RANBP1 TMSB10 WDR73 ATP23 ACSL3 FOLH1 RPIA CSTF2 ACKR4 CFAP57 YTHDF2 AARS2 ABHD11 MED19 FAM229A KNTC1
NIPBL HSD17B12 SLC25A38 PTTG1 WAC TRPM4 ATP5MGL PCNX3 HECTD3 MDC1 RTRAF DPH5 RSRC2 HARS2 TYRO3 METTL1 CALCB UQCC3 PDCL JUNB ZDHHC24 NAA30 DUSP22 SLX9 HNRNPA1
CPOX NAA35 PTP4A2 MAP1LC3B PDCD6IP CKS2 THOC6 TOM1 ANKRD35 KLF16 LGALS9B PLEKHM1 FANCF PTBP1 WAPL PQBP1 PGBDF GCN1 LIG1 UBAP2L NISCH PNMA1 TECR MPHOSPH8 DPY30
TIPRL BAP1 RNF168 EMC2 ZFX RNF40 LUC7L2 RNF123 SRRM2 SEPHS2 POLR1G LSM12 RAC3 LARP4 PIK3R4 UMPS MRPS18B PIK3CB SCARF1 GPATCH1 WDR4 PPIH UBR5 NAF1 HOXD11
ASH2L ARMC5 DDN SMG8 PALB2 NFATC2IP SMIM7 OGA FAR2 SCNM1 UBE2Z PPP6R3 PPP2R5B NSMCE2 CA5A SOWAHB ZNF283 KLF17 TRIM8 LAYN CCDC137 MINDY2 C2CD4D DPH2 TUBE1
